Organism: Homo sapiens
Source: miEAA, NPInter mature

microRNAs (14):
- hsa-miR-105-3p
- hsa-miR-106b-3p
- hsa-miR-10a-3p
- hsa-miR-10b-3p
- hsa-miR-127-5p
- hsa-miR-1287-5p
- hsa-miR-320e
- hsa-miR-339-5p
- hsa-miR-340-3p
- hsa-miR-377-3p
- hsa-miR-4294
- hsa-miR-450b-3p
- hsa-miR-583
- hsa-miR-769-3p

microRNA set: PEPD
